Gene list: GOBP_VESICLE_ORGANIZATION
Species: Homo sapiens
Database: MSigDB 2026.2.Hs, GO biological process
Description: vesicle organization
Exact source: GO:0016050

Members (384):
AP1M1, CUL3, ZFYVE16, SEC24B, HPS5, MIA3, TRAPPC11, VPS8, TRAPPC2B, BTBD8, ABCA3, CPLX2, RFX2, SAR1A, SRPX, HID1, SNAP29, CSNK1D, PREB, SORT1, PHETA2, SNX33, AGFG1, APOE, PI4K2B,
SEC13, PRKCI, STX12, ATP6V0A1, PLA2G5, SNX3, DNM2, CAV1, TMED2, TRAPPC1, RAB20, VPS37B, SNX19, VAPA, BLOC1S2, STX5, AP1G1, AP2M1, SYT4, CHMP4B, VIPAS39, ZNRF2, PDCD6IP, PMEL, RNF26,
VTI1A, ACTL9, PICALM, HPS6, SOX30, RNASEK, OSBP, CD34, GARIN1B, PRKN, CYLC1, ATP6V0C, SNX10, CHMP2B, VAMP7, VPS28, PLEKHF2, ACRBP, MYH10, STXBP1, ZNRF1, CERS2, AKTIP, PLD4, VAMP1,
SYT13, ATP6V0B, UBR4, TMED10, ANKRD27, TMPRSS12, AP1S3, USO1, AP3S2, BLOC1S6, SLC2A4, RAB32, SDC1, STX4, CHMP4C, SDCBP, SRGN, MYH9, VPS37C, AP3M1, SPACA1, RAB7A, SNAPIN, AP1S2, ARFGAP3,
SURF4, PIP4K2B, ATP6V1F, RAB2A, DTNBP1, ATP6V1C1, ARL8B, TSG101, ZDHHC2, CHN2, PI4K2A, HPS1, ARFGEF2, SNAP25, SEC22B, SNX1, AP3S1, PDCL2, ANXA2P2, SYT11, RAB8A, YIPF7, VPS39, PEF1, SEC24A,
MVB12B, PLD3, STX8, CHMP7, TRAPPC8, PIP4K2A, STX16, PLEKHF1, RAB27A, SDC4, MYCBPAP, KIF13A, RAB22A, F2R, TMEM9, RUFY1, STX17, HOOK2, STX1A, SYP, WASH3P, ANXA8L1, RAB4B, DLG4, CPLANE2,
CHMP4A, RUBCNL, ATP6V1H, TRAPPC4, RAB38, RPH3AL, SCARB2, TRAPPC10, STX1B, HOOK1, AP1S1, IZUMO3, EXOC8, SYT3, ZPBP2, SEC24C, LAPTM4B, TRAPPC6B, GOSR2, PPP6C, VPS33A, INSIG1, DNM3, SPPL2C, SEC23A,
RAB1A, TYRP1, FASLG, SYNJ1, MVB12A, STAM, EEA1, SYT8, RPH3A, TRAPPC2, RILP, CHMP1A, TLK1, STX3, CIDEB, TMED9, RAB7B, KNL1, SAMD9, SEPTIN8, TRAPPC2L, PRRT2, YKT6, HGS, VPS18,
DOC2A, TRAPPC9, CFAP65, VTI1B, STAM2, ALS2, PDCD6, VPS4A, DMXL2, ATP6AP1, CHMP3, ATP6V1G2, IST1, ANXA1, RUFY4, SEC24D, MAPK15, TMEM175, BLOC1S5, TOM1, WASL, ANXA8, AP1B1, VPS37A, CLCN3,
CHMP5, VAMP3, ZEB2, VPS13B, SYT5, RAB14, SEC23B, SPHK1, CORO1A, SNF8, TRAPPC5, CHMP2A, PAFAH1B1, MX1, NSF, VPS16, BLOC1S1, ATP6V1G1, DOC2B, SNCA, ZDHHC15, SEC31A, TGFBRAP1, BACE2, ARFGAP2,
VTA1, ANKFY1, BET1, ATP13A2, RAB39A, LYST, SQSTM1, RAB11A, KCNE1, TFG, ZDHHC20, AP3D1, PLN, VAMP8, NKD2, FNBP1L, CHMP4BP1, RAB3A, GOSR1, SHROOM2, VAMP4, UNC13D, VAMP2, SCAP, GOLPH3L,
AGFG2, MX2, ATP6V0A4, VPS36, PIK3C3, SEC16A, CCDC38, SYT2, SLC9A8, USP8, SYT7, LAMTOR1, RIMBP2, SNAP47, PIKFYVE, ATP6V0D1, MIA2, GPR143, PLEKHM1, STX19, ABCA1, DNM1, PFN4, LRRK2, ATP6V1G3,
SYT1, VPS4B, STX6, SNAP23, UBAP1, DNAJC13, BAIAP3, CAV2, GBF1, STXBP2, STX2, ZPBP, HOOK3, WASHC5, TBC1D20, PTPRN, EPS15, ABHD17A, ANXA2, YIPF4, SPINK2, SNAP91, F2RL3, ATP6V1B2, CPLX4,
VPS37D, SNX11, VPS25, ARF1, STXBP6, STX7, TRAPPC13, AP3B1, SAR1B, CORO1C, S100A10, ATP6AP2, AP3B2, HPS4, CHMP1B, GARIN1A, MYO18A, ATP6V1D, SNX5, GOLPH3, TRAPPC3, ATP6V1B1, VAPB, CCDC136, EPG5,
ACTL7A, ABCB6, TSNARE1, C2CD5, STX11, HPS3, SYT9, YIPF5, CLTRN, CPLX3, FHIP1B, STX10, CPLX1, TRAPPC12, VPS33B, BLOC1S3, USP50, ATP6V1A, KLHL12, SLC35D3, TRAPPC6A, VPS11, PHETA1, CHMP6, TMCC1,
SEC31B, WASHC4, AP3M2, BLOC1S4, MICALL2, RAB34, CLN3, C9orf72, VPS41
